Organism: Homo sapiens
Source: DisGeNET, curated associations
Class: Disease or Syndrome

Associated genes (4):
- CYP7B1 (cytochrome P450 family 7 subfamily B member 1): score 0.32; CTD; 1 papers
- PNPLA6 (patatin like domain 6, lysophospholipase): score 0.32; CTD; 1 papers
- TECPR2 (tectonin beta-propeller repeat containing 2): score 0.30; CTD; 1 papers
- PQBP1 (polyglutamine binding protein 1): score 0.30; CTD; 1 papers

Disease: Autosomal Recessive Hereditary Spastic Paraplegia
UMLS: C0751603
